Regulator: Mta3 (metastasis associated 3)
Species: Mus musculus
Database: RegNetwork

Targets (41):
- L3mbtl2 (L3MBTL2 polycomb repressive complex 1 subunit)
- Cbx5 (chromobox 5)
- Hdac11 (histone deacetylase 11)
- Zfp217 (zinc finger protein 217)
- Tfcp2l1 (transcription factor CP2-like 1)
- Morf4l1 (mortality factor 4 like 1)
- Hdac10 (histone deacetylase 10)
- Suds3 (suppressor of defective silencing 3 homolog (S. cerevisiae))
- Rad21 (RAD21 cohesin complex component)
- Hdac7 (histone deacetylase 7)
- Smc1a (structural maintenance of chromosomes 1A)
- Sap30 (Sin3A associated protein 30)
- Sgo2a (shugoshin 2A)
- Rec8 (REC8 meiotic recombination protein)
- Hdac6 (histone deacetylase 6)
- Csnk2a1 (casein kinase 2, alpha 1 polypeptide)
- Rbbp7 (retinoblastoma binding protein 7, chromatin remodeling factor)
- Hdac4 (histone deacetylase 4)
- Satb2 (special AT-rich sequence binding protein 2)
- Chd5 (chromodomain helicase DNA binding protein 5)
- Stag3 (STAG3 cohesin complex component)
- Sap18 (Sin3A-associated polypeptide 18)
- Sall4 (spalt like transcription factor 4)
- Esrrb (estrogen related receptor, beta)
- Phf21a (PHD finger protein 21A)
- Mbd2 (methyl-CpG binding domain protein 2)
- Pou5f1 (POU domain, class 5, transcription factor 1)
- Smc1b (structural maintenance of chromosomes 1B)
- Phf12 (PHD finger protein 12)
- Mbd3 (methyl-CpG binding domain protein 3)
- Sall1 (spalt like transcription factor 1)
- Smc3 (structural maintenance of chromosomes 3)
- Rbbp4 (retinoblastoma binding protein 4, chromatin remodeling factor)
- Hr (Hr, lysine demethylase and nuclear receptor corepressor)
- Mta2 (metastasis-associated gene family, member 2)
- Hdac8 (histone deacetylase 8)
- Ing2 (inhibitor of growth family, member 2)
- Sgo1 (shugoshin 1)
- Gatad2a (GATA zinc finger domain containing 2A)
- Hdac1 (histone deacetylase 1)
- Hdac2 (histone deacetylase 2)
